Gene list: PMC1885811__F4
Species: Homo sapiens
Database: Harmonizome dataset PFOCR Pathway Figure Associations 2024
Description: Web-accessible pathway navigator (Pathway Figure Optical Character Recognition, )
Study: PMC1885811
Link: https://pfocr.wikipathways.org/figures/PMC1885811__F4.html
Set type: pathway
Association: protein-pathway associations extracted from figures in published literature
Measurement: association by literature curation

Genes (7):
TRADD, AMTN, TIRAP, TRAF6, TAB2, RIGI, TRA
